Organism: Mus musculus
Source: MSigDB 2026.2.Mm, BioCarta pathways

Members (31):
Il1rn, Map3k1, Nfkb1, Il1r1, Rela, Ifnb1, Jun, Tgfb3, Ecsit, Tgfb1, Map2k6, Mapk8, Il6, Irak2, Chuk, Irak3, Irak1, Il1b, Mapk14, Tnf, Traf6, Ikbkb, Tgfb2, Myd88, Ifna1,
Il1rap, Il1a, Nfkbia, Map3k14, Map2k3, Map3k7

Set: BIOCARTA_IL1R_PATHWAY
Signal transduction through IL1R. Interleukin-1 (IL-1) is a pro-inflammatory cytokine that signals primarily through the type 1 IL-1 receptor (IL-1R1). The activities of IL-1 include induction of fever, expression of vascular adhesion molecules, and roles in arthritis and septic shock. The inflammatory activities of IL-1 are partially derived by transcriptionally inducing expression of cytokines such as TNF-alpha and interferons, as well as inducing the expression of other inflammation-related genes. There are two forms of IL-1 encoded by distinct genes, IL-1 alpha and IL-1 beta. IL-1 beta is produced as a 269 amino acid precursor that is cleaved by IL-1beta converting enzyme (ICE) to the active IL-1 beta form that is secreted. IL-1 signaling is opposed by the naturally occurring peptide IL-1 receptor antagonist which is a therapeutic agent for the treatment of arthritis. The type 1 IL-1 receptor protein binds IL-1 beta but requires the IL-1 receptor accessory protein (IL-1RAcP) to transduce a signal. IL-1 binding causes activation of two kinases, IRAK-1 and IRAK-2, associated with the IL-1 receptor complex. IRAK-1 (IL-1 Receptor Associated Kinase) activates and recruits TRAF6 to the IL-1 receptor complex. TRAF6 activates two pathways, one leading to NF-kB activation and another leading to c-jun activation. The TRAF associated protein ECSIT leads to c-Jun activation through the Map kinase/JNK signaling system. TRAF6 also signals through the TAB1/TAK1 kinases to trigger the degradation of I-kB, and activation of NF-kB. The IL-1 signaling cascade represents a highly conserved response to pathogens through evolution, with homologs in insects and even in plants. The signal transduction cascade utilized by IL-1 receptor is similar to that of TNF, resulting in NF-kB activation, and is most similar to that of the Toll-like receptors that also participate in inflammatory signaling responses to pathogen components like endotoxin.
